Organism: Homo sapiens
Source: DGIdb

Targets (28):
- ADRB2 (adrenoceptor beta 2): NCI
- SGK1 (serum/glucocorticoid regulated kinase 1): NCI
- BDNF (brain derived neurotrophic factor): NCI
- HSPA4 (heat shock protein family A (Hsp70) member 4): NCI
- ADRA2A (adrenoceptor alpha 2A): TTD
- UCP2 (uncoupling protein 2): NCI
- OXTR (oxytocin receptor): NCI
- NOS1 (nitric oxide synthase 1): NCI
- REG3A (regenerating family member 3 alpha): NCI
- CKM (creatine kinase, M-type): NCI
- ABCC6 (ATP binding cassette subfamily C member 6): NCI
- CHAT (choline O-acetyltransferase): NCI
- HPGD (15-hydroxyprostaglandin dehydrogenase): NCI
- DEFA5 (defensin alpha 5): NCI
- G6PD (glucose-6-phosphate dehydrogenase): FDA
- FCGR3B (Fc gamma receptor IIIb): NCI
- BDKRB2 (bradykinin receptor B2): NCI
- GUCA2A (guanylate cyclase activator 2A): NCI
- AGTR1 (angiotensin II receptor type 1): NCI
- FCGR3A (Fc gamma receptor IIIa): NCI
- GUCA2B (guanylate cyclase activator 2B): NCI
- BAX (BCL2 associated X, apoptosis regulator): NCI
- MYO9B (myosin IXB): NCI
- GRIA1 (glutamate ionotropic receptor AMPA type subunit 1): NCI
- TPSB2 (tryptase beta 2): NCI
- ITGB2 (integrin subunit beta 2): NCI
- PVALB (parvalbumin): NCI
- HMGB1 (high mobility group box 1): NCI

Compound: SODIUM CHLORIDE
